# PML (PML nuclear body scaffold)

Organism: Homo sapiens
Source: RegNetwork

Targets (74):
- ANKRD2 (ankyrin repeat domain 2)
- ARID3A (AT-rich interaction domain 3A)
- ARNT (aryl hydrocarbon receptor nuclear translocator)
- AURKA (aurora kinase A)
- BAX (BCL2 associated X, apoptosis regulator)
- BCL2 (BCL2 apoptosis regulator)
- CASP3 (caspase 3)
- CCNA1 (cyclin A1)
- CCND1 (cyclin D1)
- CCNT1 (cyclin T1)
- CDKN1A (cyclin dependent kinase inhibitor 1A)
- CHFR (checkpoint with forkhead and ring finger domains)
- CREBBP (CREB binding lysine acetyltransferase)
- CSNK2A1 (casein kinase 2 alpha 1)
- DAXX (death domain associated protein)
- EAF2 (ELL associated factor 2)
- EGFR (epidermal growth factor receptor)
- EIF4E (eukaryotic translation initiation factor 4E)
- ELF4 (E74 like ETS transcription factor 4)
- EP300 (EP300 lysine acetyltransferase)
- FLT3 (fms related receptor tyrosine kinase 3)
- GATA2 (GATA binding protein 2)
- GRIP1 (glutamate receptor interacting protein 1)
- HCK (HCK proto-oncogene, Src family tyrosine kinase)
- HDAC1 (histone deacetylase 1)
- HDAC2 (histone deacetylase 2)
- HDAC3 (histone deacetylase 3)
- HHEX (hematopoietically expressed homeobox)
- HIPK2 (homeodomain interacting protein kinase 2)
- IFNB1 (interferon beta 1)
- JUP (junction plakoglobin)
- MAPK14 (mitogen-activated protein kinase 14)
- MDM2 (MDM2 proto-oncogene)
- MXD1 (MAX dimerization protein 1)
- MYB (MYB proto-oncogene, transcription factor)
- MYC (MYC proto-oncogene, bHLH transcription factor)
- NCOR1 (nuclear receptor corepressor 1)
- NCOR2 (nuclear receptor corepressor 2)
- NR4A1 (nuclear receptor subfamily 4 group A member 1)
- PAWR (pro-apoptotic WT1 regulator)
- PAXIP1 (PAX interacting protein 1)
- PML (PML nuclear body scaffold)
- RARA (retinoic acid receptor alpha)
- RB1 (RB transcriptional corepressor 1)
- RELA (RELA proto-oncogene, NF-kB subunit)
- RPL11 (ribosomal protein L11)
- SENP2 (SUMO specific peptidase 2)
- SIN3A (SIN3 transcription regulator family member A)
- SKI (SKI proto-oncogene)
- SMAD3 (SMAD family member 3)
- SP1 (Sp1 transcription factor)
- SPI1 (Spi-1 proto-oncogene)
- SRF (serum response factor)
- STAT3 (signal transducer and activator of transcription 3)
- SUMO1 (small ubiquitin like modifier 1)
- SUMO2 (small ubiquitin like modifier 2)
- SUMO3 (small ubiquitin like modifier 3)
- SUV39H1 (SUV39H1 histone lysine methyltransferase)
- TDG (thymine DNA glycosylase)
- TGFBR1 (transforming growth factor beta receptor 1)
- TGFBR2 (transforming growth factor beta receptor 2)
- TGIF1 (TGFB induced factor homeobox 1)
- THRA (thyroid hormone receptor alpha)
- TNFAIP3 (TNF alpha induced protein 3)
- TNFSF10 (TNF superfamily member 10)
- TOPBP1 (DNA topoisomerase II binding protein 1)
- TP53 (tumor protein p53)
- TP73 (tumor protein p73)
- TRIM24 (tripartite motif containing 24)
- TRIM27 (tripartite motif containing 27)
- TRIM69 (tripartite motif containing 69)
- UBA7 (ubiquitin like modifier activating enzyme 7)
- ZBTB16 (zinc finger and BTB domain containing 16)
- ZFYVE9 (zinc finger FYVE-type containing 9)
